plasminogen activation
Sus scrofa, Gene Ontology annotations

The process in which inactive plasminogen is processed to active plasmin. This process includes cleavage at an internal Arg-Val site to form an N-terminal A-chain and C-terminal B-chain held together by a disulfide bond, and can include further proteolytic cleavage events to remove the preactivation peptide.

Identifier: GO:0031639
Synonyms: cleavage of plasminogen to plasmin
Parent terms: is a zymogen activation
Aspect: biological process
Evidence codes: IBA biological aspect of ancestor; IEA electronic annotation

Genes annotated directly (5):
- KLKB1 (kallikrein B1): involved in, IBA; IEA
- PLAU (plasminogen activator, urokinase): involved in, IBA
- PLAT (plasminogen activator, tissue type): involved in, IEA; IBA
- F11 (coagulation factor XI): involved in, IBA; IEA
- TMPRSS9 (transmembrane serine protease 9): involved in, IBA

Genes annotated directly: involved in, IEA (4):
- FGG (fibrinogen gamma chain)
- PLAUR (plasminogen activator, urokinase receptor)
- PGK1 (phosphoglycerate kinase 1)
- APOH (apolipoprotein H)
